# cellular response to nerve growth factor stimulus

Organism: Sus scrofa
Source: Gene Ontology annotations
Aspect: biological process
Evidence codes: IBA biological aspect of ancestor; IEA electronic annotation

A process that results in a change in state or activity of a cell (in terms of movement, secretion, enzyme production, gene expression, etc.) as a result of a nerve growth factor stimulus.

Genes annotated directly (4):
- CIB1 (calcium and integrin binding 1): involved in, IEA
- NTRK1 (neurotrophic receptor tyrosine kinase 1): involved in, IBA; IEA
- NTRK3 (neurotrophic receptor tyrosine kinase 3): involved in, IBA
- STMN2 (stathmin 2): involved in, IEA

Further genes annotated to more specific terms (7):
NTF4, TMEM108, NTRK2, BDNF, NTF3, SHOC2, NGF

Identifier: GO:1990090
Synonyms: cellular response to NGF
Parent terms: is a cellular response to growth factor stimulus; is a response to nerve growth factor
Child terms with annotated genes: nerve growth factor signaling pathway (6); cellular response to brain-derived neurotrophic factor stimulus (2)
